Organism: Homo sapiens
Source: ChEA3 tissue library, ovary
Content: genes co-expressed with the factor in samples of this tissue

Co-expressed genes (300):
SOX1, PRDM13, DUXAP4, GNGT2, FHL2, GABRA5, COCH, MAEA, RP11-79P5.3, AMOTL2, NKX2-1, ELOVL2, HSPB2, TCP11, LA16C-349E11.1, STAG3, CATSPERZ, NLRP10, NPW, RASGEF1C, NEFH, CTD-3162L10.5, TMEM185B, UCHL1, FABP5P7,
PLEKHG4, RP11-215A19.2, LY6K, HMGB3P13, RP11-798K23.5, RP11-365O16.1, RHOBTB3, UBE2J1, RP11-45P15.2, ANKRD20A10P, BUB1, CCDC177, CTD-2054N24.1, RFLNB, OXTR, CORO1C, STEAP1B, TRIM58, IL18, NETO2, FLNC, MYO1C, HMSD, OTOP2, RP11-788A1.1,
ACTN1, UBE2G1, SFTA3, MPRIP, RP11-561N12.6, CTPS1, HBQ1, CRY1, RPL23AP97, ZNF714, OR2T8, ANKRD63, RP11-726G23.10, MAFA, RPRML, NCAPG2, ESX1, CDC7, PXN, RAP1GAP2, PSMA2P3, IGFBPL1, VN1R82P, IL36R, RPL36AP15,
CCN1, LAYN, LIMA1, CSH2, ZYX, CHRAC1, SEPTIN10, CDK2, TTL, SLC17A9, ANKRD13A, ZNF444P1, RNF145, HSPA9P1, OR7H1P, DBF4, GTF3C4, PSME3, CS, OR7E19P, NEFHP1, FABP5, COX6A1P2, EZH2, OR10A6,
PM20D2, FDX1P1, PSPC1P2, CLIC4, RPL41P2, RASIP1, MEI1, XAGE1B, FZD9, GSTM3P1, PRR11, RP11-673E1.3, HMGN2P6, RP11-89K11.1, CTC-523E23.10, HMGA1, SLC7A6, PPME1, BEX1, SMPD4, GS1-184P14.2, AC091654.7, HNRNPF, NRK, FAM241B,
XAGE1A, AP000936.1, MKRN2, RP11-216M21.4, KHSRP, MRPS9, JPH1, ELOVL4, SYNCRIP, RP11-34P1.2, RP11-82H13.2, PRSS21, SUPT16H, NXPH2, HSPE1P3, SOWAHC, DPH3, LINC00265-2P, GALC, CSH1, C9orf40, RP11-761N21.2, CLIC4P3, CDH24, RPA1,
TNFRSF6B, SPMAP2L, SLC25A3, SMIM13, EXT1, GINS3, HSPA13, FBXL6, PRDM4, ADK, DUXAP6, MEIOC, B4GALNT1, XXBAC-BCX105D18.9, CCNYL2, SLC16A1, MED22, PRPF8, POGLUT3, POU4F1, RCC1, HS3ST3A1, SNRPFP1, HCFC1R1, PA2G4,
RP11-654E17.2, GTPBP4, INPP4B, RP11-452G18.2, HNRNPA1P8, MICOS10P3, CEACAMP5, QRFPR, PPIF, GVINP2, PWP1, UNG, IQSEC3, FUBP3, PSG9, FOXD3, SSTR5, DCUN1D5, RPP25, ADARB1, CTC-455F18.3, RP1-186E20.1, PAFAH1B1, OR7E18P, DUXAP8,
PPP1CC, TONSL, PPIAP9, PPIAP3, TSPYL5, MRPL30, SHPK, SACK1G, RBM24, EXOSC9, LHX6, GOLGA8VP, UHRF1, CFL2, GLRXP3, TMEM177, AHRR, GKN1, PTGES3, RPSAP71, HSP90AA1, RBM17, SLC36A4, RFC2, PYGL,
DENND2A, MMP23B, INA, SPRTN, NKX3-2, SLC52A2, PRMT5, ASAP1, RP11-137J7.3, NDN, MBIP, RP11-187C18.4, AC073464.7, RP11-345J13.1, UTP4, ABCE1, RP11-864J10.2, NUP93, PTK2, BEND3P1, SLC25A24P1, RP11-529K1.3, HMGN2P3, PRRC2A, RHOA,
GPRIN1, CTD-2073O6.1, RP5-1009N12.1, CGAS, CTCFL, ARL17A, FMN2, CRK, FBLN7, TK1, DESI2, GLYATL1P2, SEH1L, YWHAH, AD000091.3, RP11-178A10.3, NUP54, MRGPRF, RP11-133L14.2, MCM4, TMA16P1, IMPDH2, PTPRN2, GPAT4, RANP1,
MTHFD1, ZNF431, AC005042.2, FOXD1, AJUBA, ANKRD1, RP4-641G12.4, RAD18, MCAM, TMEM263, PDE1C, MCIDAS, EEF1D, EEF1A1P6, IL7R, TFPI2, DFFA, CDKN2A, NUDT21, MYO7B, RP11-326C3.16, ERCC3, ABHD12B, RP11-85G20.2, GNAL

Transcription factor: BARHL2 (BarH like homeobox 2)
